Organism: Mus musculus
Source: CellMarker 2.0
Tissue: Intestine
Condition: Invasive adenocarcinoma

Marker genes (1):
- Cd4 (CD4 antigen): experiment (PMID 34496236)

Cell type: Regulatory T(Treg) cell, Intestine, Invasive adenocarcinoma
Cell Ontology: CL:0000815
Papers: Tumor-initiating stem cell shapes its microenvironment into an immunosuppressive barrier and pro-tumorigenic niche. Cell reports 2021 (PMID 34496236)
